Phenotype: increased left ventricle diastolic pressure
Species: Rattus norvegicus
Database: Rat Genome Database, Mammalian Phenotype annotations
Description: increase in the pressure in the left ventricle between heart beats when the heart is relaxed
Identifier: MP:0003819
Parent terms: is a abnormal heart left ventricle pressure

Genes whose perturbation gives this phenotype (1):
- Lepr (leptin receptor): PMID:32710530
